Organism: Rattus norvegicus
Source: Alliance of Genome Resources disease annotations
Evidence codes: IEA electronic annotation

Associated genes (1):
- Ky (kyphoscoliosis peptidase): implicated via orthology, IEA based on KY (Hsa)

Disease: myofibrillar myopathy 7
A myofibrillar myopathy that has material basis in homozygous mutation in the KY gene on chromosome 3q22.
Identifier: DOID:0080098
Synonyms: KY-RELATED CONDITION; MFM7
Parent terms: is a autosomal recessive disease; is a myofibrillar myopathy; is a Muscle Hypertonia
